GO term: columnar/cuboidal epithelial cell development
Species: Sus scrofa
Database: Gene Ontology annotations
Description: The process whose specific outcome is the progression of a columnar/cuboidal epithelial cell over time, from its formation to the mature structure. A columnar/cuboidal epithelial cell is a cell usually found in a two dimensional sheet with a free surface. Columnar/cuboidal epithelial cells take on the shape of a column or cube.
Identifier: GO:0002066
Parent terms: is a epithelial cell development; part of columnar/cuboidal epithelial cell differentiation
Child terms with annotated genes: intestinal epithelial cell development (3)
Aspect: biological process
Evidence codes: IEA electronic annotation

Genes annotated directly (1):
- ROS1 (ROS proto-oncogene 1, receptor tyrosine kinase): involved in, IEA

Further genes annotated to more specific terms (3):
SRC IL6ST YAP1
